Organism: Homo sapiens
Source: Harmonizome dataset CTD Gene-Chemical Interactions
Set type: chemical
Association: gene-chemical associations by manual literature curation
Measurement: association by literature curation

Genes (11):
AR, CAT, ESR1, HEXB, HRAS, NR1I2, ORM1, PHEX, TP53, UGT2B15, VEGFA

Gene set: 2-phenylphenol
Link: http://ctdbase.org/detail.go?type=chem&acc=C004369
